Organism: Homo sapiens
Source: Probes & Drugs

Targets (7):
- CHRM1 (cholinergic receptor muscarinic 1): biochemical pActivity 5.92
- CHRM2 (cholinergic receptor muscarinic 2): biochemical pActivity 5.92
- CHRM3 (cholinergic receptor muscarinic 3): biochemical pActivity 5.92
- CHRM4 (cholinergic receptor muscarinic 4): biochemical pActivity 5.92
- CHRM5 (cholinergic receptor muscarinic 5): biochemical pActivity 5.92
- CHRNA4 (cholinergic receptor nicotinic alpha 4 subunit): biochemical pActivity 7.7
- CHRNB2 (cholinergic receptor nicotinic beta 2 subunit): biochemical pActivity 7.7

Compound: DMCC
